Set: clathrin-coated vesicle
Species: Homo sapiens
Database: Harmonizome dataset GO Cellular Component Annotations 2023
Description: A vesicle with a coat formed of clathrin connected to the membrane via one of the clathrin adaptor complexes. (Gene Ontology, GO_0030136)
Link: http://amigo.geneontology.org/amigo/term/GO:0030136
Set type: cellular component
Association: gene-cellular component associations from curated gene annotations
Measurement: association by literature curation

Genes (79):
- AP2M1 (adaptor related protein complex 2 subunit mu 1)
- TGOLN2 (trans-golgi network protein 2)
- STEAP2 (STEAP2 metalloreductase)
- IGF2R (insulin like growth factor 2 receptor)
- VTI1A (vesicle transport through interaction with t-SNAREs 1A)
- TNK2 (tyrosine kinase non receptor 2)
- RAB13 (RAB13, member RAS oncogene family)
- SPG21 (SPG21 abhydrolase domain containing, maspardin)
- AP2S1 (adaptor related protein complex 2 subunit sigma 1)
- VPS33B (VPS33B late endosome and lysosome associated)
- OCRL (OCRL inositol polyphosphate-5-phosphatase)
- HIP1 (huntingtin interacting protein 1)
- SNX18 (sorting nexin 18)
- VPS41 (VPS41 subunit of HOPS complex)
- AAK1 (AP2 associated kinase 1)
- DVL2 (dishevelled segment polarity protein 2)
- RAB12 (RAB12, member RAS oncogene family)
- MYO6 (myosin VI)
- RAB35 (RAB35, member RAS oncogene family)
- RAB14 (RAB14, member RAS oncogene family)
- AP1M1 (adaptor related protein complex 1 subunit mu 1)
- SNX3 (sorting nexin 3)
- CEMIP (cell migration inducing hyaluronidase 1)
- FCHO2 (FCH and mu domain containing endocytic adaptor 2)
- AP1G1 (adaptor related protein complex 1 subunit gamma 1)
- AP1M2 (adaptor related protein complex 1 subunit mu 2)
- SFTPA2 (surfactant protein A2)
- TMED9 (transmembrane p24 trafficking protein 9)
- SLC2A4 (solute carrier family 2 member 4)
- CLTB (clathrin light chain B)
- CLTC (clathrin heavy chain)
- SFTA3 (surfactant associated 3)
- TMED10 (transmembrane p24 trafficking protein 10)
- DAB2 (DAB adaptor protein 2)
- DENND1A (DENN domain containing 1A)
- RAB27B (RAB27B, member RAS oncogene family)
- SCAMP1 (secretory carrier membrane protein 1)
- VAMP3 (vesicle associated membrane protein 3)
- RAB8B (RAB8B, member RAS oncogene family)
- RAB8A (RAB8A, member RAS oncogene family)
- UNC13D (unc-13 homolog D)
- FURIN (furin, paired basic amino acid cleaving enzyme)
- NUMB (NUMB endocytic adaptor protein)
- CTLA4 (cytotoxic T-lymphocyte associated protein 4)
- MYL1 (myosin light chain 1)
- EPN3 (epsin 3)
- GPR107 (G protein-coupled receptor 107)
- PICALM (phosphatidylinositol binding clathrin assembly protein)
- PHETA1 (PH domain containing endocytic trafficking adaptor 1)
- GOPC (golgi associated PDZ and coiled-coil motif containing)
- SNX9 (sorting nexin 9)
- ECE1 (endothelin converting enzyme 1)
- CLTCL1 (clathrin heavy chain like 1)
- CLVS2 (clavesin 2)
- HIP1R (huntingtin interacting protein 1 related)
- SFTPB (surfactant protein B)
- SFTPA1 (surfactant protein A1)
- ATP7A (ATPase copper transporting alpha)
- SGIP1 (SH3GL interacting endocytic adaptor 1)
- LMBRD1 (LMBR1 domain containing 1)
- AP2A2 (adaptor related protein complex 2 subunit alpha 2)
- FCHO1 (FCH and mu domain containing endocytic adaptor 1)
- PHETA2 (PH domain containing endocytic trafficking adaptor 2)
- SFTPC (surfactant protein C)
- AP2B1 (adaptor related protein complex 2 subunit beta 1)
- CLTA (clathrin light chain A)
- VWF (von Willebrand factor)
- VAMP2 (vesicle associated membrane protein 2)
- PIK3C2A (phosphatidylinositol-4-phosphate 3-kinase catalytic subunit type 2 alpha)
- HAX1 (HCLS1 associated protein X-1)
- MYO1E (myosin IE)
- AP2A1 (adaptor related protein complex 2 subunit alpha 1)
- CLVS1 (clavesin 1)
- SFTPD (surfactant protein D)
- SNAP91 (synaptosome associated protein 91)
- MALL (mal, T cell differentiation protein like)
- STX6 (syntaxin 6)
- SORT1 (sortilin 1)
- GGA2 (golgi associated, gamma adaptin ear containing, ARF binding protein 2)
